Organism: Mus musculus
Source: ChIP-Atlas target genes
Method: ChIP-seq peaks within 1 kb of the transcription start site, averaged over public experiments; at most 1,000 genes are listed

Genes ranked by mean peak score (1000):
Hoxa4, Dnah5, Hoxc5, Prdm13, Hoxb4, Arfgef1, Hoxc4, Gnat3, Phc2, Hoxd4, Hdx, St3gal2, Lrguk, Hoxd3, Wdr47, Eps8, Scn1a, Hoxb8, Tmco5a, Klhl5, Pou2f1, Hsdl2, Polr3gl, Zkscan1, Smim11,
Fgfr3, Hoxc6, Wdr49, Tfrc, Krt222, Coq10a, Zfp663, Gcnt2, Stra6l, Or14a257, Kcnip2, Pitrm1, Ptger2, Arhgap10, Trim2, Frg1, C6, Cacna1c, Cpsf4l, Myo10, Slc25a1, Srbd1, Nr6a1, Abca16, Hoxb5,
Zdhhc7, Hoxa3, Hoxb7, C2cd5, Radil, Tcim, Vamp9, Clasp2, Atp4a, Zeb2, Lpar1, Or8u10, Jakmip2, Fam181a, Foxd3, Aven, Greb1, Prss1l, Hoxd8, Or8c20, Tmcc1, Wwp1, Fzd10, Prss1, Tle3,
AB010352, Serinc5, Runx1t1, Schip1, Stk33, Rprm, Pik3r1, Krt39, Krtap3-3, Fem1al, Lrrn2, H6pd, Fhdc1, Prame62, Cdca7, Nf2, Tcp11l1, Nr2f1, Zfp33b, Meis2, Rdx, Celf4, Mbnl1, Map2k6, Pcdhgc4,
Atic, Crb1, Upp1, Aktip, Ing3, Ttr, Cyp4f17, Papss1, Enpp3, Mgat4c, Lpar4, Elavl4, Eya1, Pdlim3, Ajuba, Adk, Xlr3b, Lrrc15, Mad2l2, Draxin, Herc2, Zfp64, Nsg2, Zcrb1, Pphln1,
Oacyl, Dennd2c, Taar2, Fbxl2, Or14j5, Ank2, Slc25a39, Rbm12, Cpne1, Alyref2, Slc25a36, Chrna9, Dact1, Spock3, Ubl3, Ifitm1, Nup107, Mtmr7, Psd3, Kbtbd12, Zc3h12c, Rnf43, Ccdc60, Slc9a9, Abcg2,
Tshz3, H4c11, Slc35f5, Fbxl3, Zfp473, Vrk3, Oxnad1, Dph3, Zfp580, Slc39a2, Hoxa5, Mtss1, Med12, Erc2, Acrbp, Sesn1, Tlk1, Defb10, Ankrd61, B3gat3, Tti2, Lysmd3, Cped1, Slc39a14, Snrpn,
Ints14, Etv1, Akap9, Snurf, Nell2, Cmtr1, Rrp36, BC107364, Grpel1, Ptprz1, Reln, Plin3, Ralbp1, Arhgap12, Stk32b, Dusp4, Rgs5, Etv3, Uts2b, Cdc42ep4, Zfp143, Wdr95, Degs1, Sertad2, Lrrtm4,
Supt6, Sdf2, Synm, Lin7a, Sulf1, Cdh7, Minar2, Hoxb3, Tex55, Gm7244, Nid2, Ostc, Gpr15lg, Tbce, Syncrip, Rfx4, Rif1, Agk, Hyi, Zbtb20, Sdr42e1, Wdr6, Spink7, Drgx, Mapk6,
Ercc5, Fgd4, Zfp148, Cdh20, Ero1a, Ccdc33, Prickle1, Slc30a4, Spag9, Cnr1, Ccdc194, Plac1, Acot7, Krtap29-1, Helt, Myh13, Ifna4, Skida1, Tex26, Prkcq, Gpr146, 1700067K01Rik, Agfg1, Usp53, Gid8,
Dido1, Serpinb8, Eif4e3, Vwa8, Nepn, Gjc1, Rassf1, Foxred2, Mcub, Sgpp1, Shisa2, Atf7ip2, Ngdn, Krtap7-1, Sc5d, Fzd2, Rai14, Mrps18c, Helq, Tas2r135, Smndc1, Slc25a24, Narf, Hspa14, Cdnf,
Map2, Zup1, Defb11, Smc4, Ift80, 4930550C14Rik, Nebl, Rbm25, Pde1a, Cfc1, Dennd4a, Pth1r, Cysltr1, Il1rn, Susd6, LTO1, Timm23, Parg, Zfp42, Rbm47, Rpl34-ps1, Rpl34, Rcan2, Inpp5k, Neu2,
Reep3, Kif3c, Tex14, Faah, Tpd52l2, Snx6, AI413582, Smoc2, Dnah8, Actn4, Rbm28, Ltbp1, Or8h8, Slc6a12, Lnpk, Tmem154, Abca6, Atxn7l1, Epc1, Dct, Nmnat3, Nrarp, Rnase2b, Spp2, Zmat5,
Uqcr10, Anxa11, Gpn3, Fam216a, Txndc5, Ptpn6, Crp, Hes3, Scd1, Ppm1e, Fmo6, Srrm2, Cdh12, Taar9, Ngef, Dusp5, Edem3, Peli1, Atp5mc2, Serpinb13, Slc25a17, Srsf2, Plcxd2, Mfsd11, Or14a258,
Lrrtm2, Esrrb, Mastl, Tmem92, Bclaf1, Mapre3, Smap2, Spmap2l, Pcnx3, Map3k11, Cox20, Cdhr3, Trps1, Samhd1, Slc8a1, Uck2, Mmp15, Ttc21b, Tmed6, Med13l, Cyp19a1, S100g, Mast2, Thtpa, Phactr2,
Ptprr, Agmat, Arhgap36, Stat4, Zfand6, Kdg4, Snph, Fgf15, Trak2, Lama3, Sntb2, Trim23, Trappc13, Shld3, Rps12, Ndufs3, Kbtbd4, Zfp781a, Atxn7l3b, Cep112, Nus1, Xrn2, Raet1e, Raet1a, Ctbs,
Prkacb, Mtnr1a, Zfp712, Mutyh, Zfp608, Spg7, Tab2, Shisa3, Hoxa2, Wdr41, Tmem100, Bod1l, Sumf1, Lrrc8d, Scn3a, 2410137M14Rik, Arhgap15, Trp53bp1, Ccng2, Plekhf2, Tll1, Apoo, Apcs, Ifit1bl2, Wdr45b,
Plcxd1, Dusp6, Btbd8, Lsm11, Slc25a53, Gabra2, Gtf3c6, Trappc2b, Krt9, Itgb8, Dhrs3, Dgke, Ncald, Cpa2, Mapre1, Phc1, Adgrg1, Pcm1, Gtpbp1, Gnb1l, Zfp945, Tstd2, Prdm8, Ncbp1, Pltp,
Or6c65, Dkk4, Rbm14, Gm21992, Grip1, Sephs1, Tmtc2, Rhpn2, Tcerg1, Dnaja3, Dennd1b, Nucks1, Selenop, Lrrn4, Slc44a3, H2bc14, Snx13, Ndst1, Atosa, Shroom2, Mllt10, Nxph2, Tmem87b, Chtop, Arg1,
Cmas, Zmat1, Thsd4, Adipor2, Rbpj, Per3, Dis3l, Daxx, Ttc23, Pbld2, Mtf2, Prss23, Defb6, Ndp, Rasl11b, Frzb, Pcbp2, Dyrk3, Nt5c, Defb26, Odam, Cep162, Pla2g4a, Enpp2, Knl1,
Defb39, Kmt5c, Atp13a3, Tdrd7, Lta4h, Dnaaf9, Fer, Il17d, Sipa1l1, Pum1, Or8g36, Fhip1a, Arhgef3, Gm14393, Zmynd8, Ndst4, Shc4, Fmn1, Sult6b2, Naa60, Slc16a7, Ugt1a9, Stox2, Slc25a51, Acp6,
Zfp951, Olfm3, Fam107a, Zbtb18, Aebp1, Gspt1, Garre1, Wipf1, Zfp111, Timm9, 2700049A03Rik, Dtna, Hdac9, Slc30a5, Mn1, Kcnj8, Prrx1, Prune2, Tbca, Sos1, Atg4c, Vrtn, F2rl2, Mbtps1, Vwde,
Slc39a11, Aunip, Bmpr1b, Csn3, Adam12, Timm8a1, Elmo2, Cnot2, Slc1a1, Klhl1, Grm8, Iigp1, Nsun6, Egr2, Tpm3, Hesx1, Macroh2a1, Calcrl, Thbs2, Sall1, Jmjd1c, Tnks2, Scgn, Katnal2, Slc9a6,
Slc46a3, Hoxa9, Tm9sf2, Zdhhc21, Spock2, Zfp998, Atg10, Kif3b, Smim48, Rffl, Maf, Plch1, Ogdhl, Nacc2, Zfhx4, Adam26a, Arl15, Sec22b, Cyp2ab1, Postn, Trpc7, Or5an1b, Gadd45g, Glipr1l1, Igsf1,
Rit2, Mybpc1, Zfp503, Lin28b, Sdc4, Pde10a, Kcnip4, Htr2c, P4ha2, Ptprf, Hibadh, Efs, Zfp933, Krt84, Ccdc174, Cep57l1, Msl3, Ecpas, Adamdec1, Tmem45b, Epb41l3, Trpm3, Or8u8, Zcchc13, Kcnv2,
Poglut3, 6820408C15Rik, Lrrc4c, Nedd9, Cryzl2, Trp73, Traf3ip2, Ahctf1, Mttp, Vipas39, Slain1, Iqgap1, Prdm12, Meig1, Fam13c, Sil1, Lars2, Mtg1, Phf21b, Tlx3, Rgs12, Ldlrad3, Ntaq1, Pdpk1, Zfp329,
Med25, Limch1, Dst, Upf3b, Emb, Smim13, Got2, Tiparp, Ggnbp2, Meis3, Dusp23, Art3, Ehmt1, Has3, Bche, Rps23, Pgk1, Trip4, Ptprg, Kdm4c, Cxcl9, Vwa5a, Pierce2, Iapp, Tgm6,
Klhl32, Tmem230, Glipr1, Tbc1d1, Cdkn2b, Ccz1, Zscan10, Atp8a1, Arrdc3, Opcml, Zfp182, Cox8c, Hes6, Ogfod3, Kdm4a, Hexd, Tmx4, S100a3, Calml4, Alg8, Dao, Trim37, Entpd1, Sh3pxd2a, Selenov,
1700016H13Rik, Unc13a, Glipr1l3, Urgcp, Dsc2, Rapgef6, Gjb3, Ccrl2, Trio, Cbfa2t2, Slc26a7, Sox6, Csnk1g1, Dag1, Or1f12, Sgcg, Hoxb1, Tbc1d10b, Mylpf, Lefty1, Rabggtb, Eif5, Crnkl1, Ankrd40, Rbm41,
Lrrtm3, Kctd1, Ranbp9, Dhx32, Slc26a5, Anapc10, Abce1, Srrm4, Pcnx4, Nsmce3, Gask1b, Dtnbp1, Idh1, Acta2, Map1lc3b, Sms, Casp9, Smarcad1, Ppp1r15b, Tgif1, Ptf1a, Vmo1, Tulp3, Slc35f2, Rnf4,
Insyn2b, Ralyl, Or52ab7, Fbxo5, Cables1, Lrrc70, Faxdc2, Cnot8, Mrpl45, Rfx1, Efhc2, Sema6d, Gmnc, Rnf220, Pmch, Dapk3, Pgghg, Tmem274, Rimbp2, Zfp9, Tox, Mrps31, P4ha3, Gm5165, Pacrgl,
Lrriq4, Lrrc34, Rarb, Fam169a, Gm1604b, Zfp707, Pls3, Bcl7b, Dusp12, Arpp21, Micu3, Trim3, Repin1, Tle6, Il10, Gm5148, Leprot, Borcs5, Lrrc8b, H2bc8, H2ac8, Cdhr1, Ccnl1, Scg5, Zfp870,
Foxo1, Scd2, Ccdc6, Gapvd1, Pdzrn4, Tph1, Thra, Rabl2, Cgnl1, Pmf1, Dapk1, Nipal2, Jak1, Tent2, Rufy3, Wwtr1, Msl3l2, Creb5, Lrpap1, Mcidas, Mat2b, T2, Prl3d1, Trp53bp2, Mgat5,
Jkampl, H2bc3, Cox7b, Fgf3, Cad, 1700011L22Rik, Gabrg1, Dnah6, Abi3bp, Pdp1, Zfp428, Pnrc1, Npas4, Smarca2, Fam13b, Srgap3, Poldip3, Cnbp, Tyw1, Sbds, Cacnb4, Gjb6, Srsf7, Apold1, Tfdp2,
Mcf2, Efcab10, Rsph4a, Htra4, Sptlc2, Cytip, Arvcf, Apol9a, Ffar4, Mnd1, Hes1, Vamp1, Serpina3i, Rpl3, Hoxd9, Bbs2, Alkbh6, Sptb, Abca8b, Vmn2r117, Ablim1, Lpl, Oip5, Nusap1, Acod1,
Gmip, Bri3bp, Vmn2r83, Pde4b, Gja1, Tle4, Pikfyve, Skap2, Ptch1, Rxrg, Yjefn3, Tcea1, Rasgef1a, Pdia6, Scp2, Rsbn1, Gsap, Tfeb, Gm1322, Reep5, Gsk3a, Ampd3, Casp8, Bdnf, Esrrg,
Lxn, Tmem178b, Spmip7, Clec7a, Armcx4, Trim29, Evl, Kmo, 1810010H24Rik, Phtf2, Cep250, Thap4, Ctps2, Ppm1k, Tgfbrap1, C130073F10Rik, AI597479, Siah1a, Tm7sf2, Cald1, Cep41, Rnf13, Trim71, Rtcb, Lrrc19,
Prdm16, Cmc1, Gstcd, Maob, N4bp2, Gpx7, Trim33, Map1a, Fam110d, Tlr3, Relch, Acot1, Zfp628, Nin, Gm3667, Slc39a10, Cxcl11, Rps6ka2, Zdhhc16, Exosc1, Arxes2, Cmklr2, Wdr1, Zdhhc20, Myadml2,
Tnfsf13b, Nudt4, Krtap31-3, Fignl1, Grid2, Mad1l1, Zfp931, Mat2a, Klhl9, Srxn1, Vps36, Nr4a2, Pxk, Ano3, D630045J12Rik, Clec12a, Robo2, Ankrd22, Phf24, Phax, Aldh7a1, Zfp672, BC049352, Akirin2, Trappc3,
Hpgd, H2bc6, Mettl9, Kcnj3, Fbln1, Bola3, Aox1, Triml2, Tom1l2, Il18, Dynll1, Drc3, Bco2, Tank, Stk38l, Ift70a2, Smoc1, Oasl1, Mid1, Etaa1, Gm14092, Senp2, Cdh6, Dpt, Iftap

Factor: Hoxc9 (homeobox C9)
